abnormal microtubule cytoskeleton organization
Schizosaccharomyces pombe, PomBase single-locus phenotype annotations

A phenotype that affects the organization of the microtubule cytoskeleton. Microtubule cytoskeleton organization is a cellular process that results in the assembly, arrangement of constituent parts, or disassembly of cytoskeletal structures comprising microtubules and their associated proteins.

Identifier: FYPO:0000054
Synonyms: abnormal microtubule cytoskeleton organisation; microtubule cytoskeleton defects
Parent terms: is a microtubule cytoskeleton organization phenotype; is a abnormal cellular component organization
Child terms with annotated genes: abnormal spindle assembly (22); abnormal microtubule cytoskeleton organization during vegetative growth (62); abnormal spindle disassembly (5); abolished astral microtubule anchoring at mitotic spindle pole body (2); abnormal microtubule depolymerization (26); abnormal microtubule cytoskeleton organization during meiotic cell cycle (4); abnormal microtubule nucleation (12)

Genes whose perturbation gives this phenotype (1):
- for3 (formin For3): for3delta (deletion, cell growth assay) PMID:11696322

Further genes annotated to more specific terms (69):
- jnm1 (dynactin complex subunit dynamitin)
- dam1 (DASH complex subunit Dam1)
- plo1 (Polo kinase Plo1)
- dma1 (mitotic spindle checkpoint ubiquitin ligase Dma1)
- nem1 (Nem1-Spo7 phosphatase complex catalytic subunit Nem1)
- mzt1 (putative mitotic spindle organizing protein Mzt1)
- sad1 (protein Sad1)
- pfd3 (prefoldin subunit Pfd3)
- meu14 (sporulation specific PIL domain protein Meu14)
- rae1 (nucleoporin Rae1)
- les1 (nuclear bridge Ish domain protein Les1)
- cut12 (protein Cut12)
- tea2 (kinesin family plus-end directed microtubule motor Tea2)
- asp1 (inositol hexakisphosphate kinase/inositol pyrophosphate synthase)
- rap1 (telomere-binding protein Rap1)
- dnm1 (dynamin-related GTPase Dnm1)
- tbf1 (DNA-binding factor Trf1)
- rqc2 (ribosome quality control complex subunit Rqc2)
- peg1 (CLASP family microtubule-associated protein)
- klp6 (kinesin-8 family plus-end directed microtubule motor Klp6)
- arp1 (centractin family actin-like protein Arp1)
- ase1 (antiparallel microtubule cross-linking factor Ase1)
- bqt1 (bouquet formation protein Bqt1)
- gfh1 (gamma tubulin complex GCP4 subunit Gfh1)
- apq12 (nuclear membrane organization protein Apq12)
- csi1 (protein Csi1)
- mto1 (gamma tubulin complex linker Mto1)
- klp2 (kinesin-14 family minus-end directed microtubule motor Klp2)
- pka1 (cAMP-dependent protein kinase catalytic subunit Pka1)
- alp16 (gamma tubulin complex GCP6 subunit Alp16)
- taz1 (telomere length regulator)
- gtb1 (gamma-tubulin)
- cdc11 (SIN component scaffold protein cdc11)
- nda3 (beta-1 tubulin)
- ask1 (DASH complex subunit Ask1)
- dis1 (TOG/XMAP215 microtubule plus end tracking polymerase Dis1)
- csi2 (protein Csi2)
- ndc80 (protein Ndc80)
- mis19 (protein Mis19)
- alp14 (microtubule polymerase alp14)
- mod21 (gamma tubulin complex GCP5 subunit Mod21)
- mcp6 (horsetail movement protein Hrs1/Mcp6)
- alp4 (gamma tubulin complex GCP2 subunit Alp4)
- tts1 (tetra-spanning protein 1)
- amo1 (nuclear rim protein Amo1)
- sds23 (protein sds23)
- pcp1 (gamma tubulin complex linker, pericentrin/kendrin Pcp1)
- rsp1 (random septum position protein, DNAJ domain protein Rsp1)
- mor2 (morphogenesis protein Mor2)
- imp1 (importin alpha family nuclear import signal receptor adaptor Imp1)
- alp7 (kinetochore-associated protein Alp7)
- cut11 (spindle pole body docking protein Cut11)
- cut7 (kinesin-5 family plus-end directed microtubule motor, bimC subfamily Cut7)
- mcp1 (protein mcp1)
- pim1 (RCC1 family Ran GEF)
- dhc1 (dynein heavy chain, minus-end directed microtubule motor Dhc1)
- atb2 (tubulin alpha 2)
- klp8 (kinesin-like protein Klp8)
- moe1 (translation initiation factor eIF3d)
- cyk3 (cytokinesis protein Cyk3)
- mmb1 (mitochondrial microtubule binder Mmb1)
- klp5 (kinesin-8 family plus-end directed microtubule motor Klp5)
- mto2 (gamma tubulin complex linker Mto2)
- fzo1 (dynamin-like GTPase fzo1)
- tip1 (CLIP170 family protein Tip1)
- rgf1 (RhoGEF family guanine nucleotide exchange factor Rgf1)
- mal3 (microtubule-binding protein Mal3)
- pfd1 (prefoldin subunit 1)
- mug5 (protein mug5)
